structural constituent of nuclear pore
Candida parapsilosis CDC317, Gene Ontology annotations

The action of a molecule that contributes to the structural integrity of the nuclear pore complex, a protein-lined channel in the nuclear envelope that allows the transfer of macromolecules.

Identifier: GO:0017056
Synonyms: nucleocytoplasmic transporter activity
Parent terms: is a structural molecule activity
Aspect: molecular function
Evidence codes: IEA electronic annotation

Genes annotated directly (1):
- NUP82 (linker nucleoporin): enables, IEA
